# steryl-beta-glucosidase activity

Organism: Bos taurus
Source: Gene Ontology annotations
Aspect: molecular function
Evidence codes: IEA electronic annotation; ISS sequence or structural similarity

Catalysis of the reaction: cholesteryl-beta-D-glucoside + H2O = D-glucose + cholesterol.

Genes annotated directly (2):
- GBA2 (glucosylceramidase beta 2): enables, IEA
- GBA1 (glucosylceramidase beta 1): enables, IEA; ISS

Identifier: GO:0050295
Synonyms: steryl-b-glucosidase activity
Parent terms: is a beta-glucosidase activity
